Organism: Rattus norvegicus
Source: MSigDB C2, Enrichment Map gene sets
Note: members projected from human orthologs

Genes (11):
- Akt1 (AKT serine/threonine kinase 1)
- Grb2 (growth factor receptor bound protein 2)
- Hras (HRas proto-oncogene, GTPase)
- Ngf (nerve growth factor)
- Ntrk1 (neurotrophic receptor tyrosine kinase 1)
- Pik3r1 (phosphoinositide-3-kinase regulatory subunit 1)
- Plcg1 (phospholipase C, gamma 1)
- Prkca (protein kinase C, alpha)
- Prkcb (protein kinase C, beta)
- Shc1 (SHC adaptor protein 1)
- Sos1 (SOS Ras/Rac guanine nucleotide exchange factor 1)

Pathway: BIOCARTA_TRKA_PATHWAY
